# biochemical

Organism: Homo sapiens
Source: Harmonizome dataset GeneRIF Biological Term Annotations
Set type: biological term
Association: gene-biological term associations from literature-supported statements describing functions of genes
Measurement: association by literature curation

Genes (657):
EMILIN3 CRP TGFBR2 CALCA ACTN2 UMOD STAU1 SUMO1 ACTR2 ELSPBP1 CPOX TP53 TRIM5 SLC1A1 HSD17B3 DLX5 STRAP RAB7A MAVS PDX1 MRE11 GHRL NFKB1 NUDT21 PLK1
NAP1L1 MMAA MCPH1 SLC26A3 CD55 P2RX7 DNASE1 DKK1 IL1RN PRKAR1A KLF8 REV1 CXCL9 FXN SAT1 ERI2 AVP DGCR8 RAC1 MTOR GNAI1 RALBP1 ORC4 PTH ANGPTL3
FBXO25 MAP1LC3A NEDD8 COMP MC1R PTPN22 KLK3 MTNR1A MED25 MIR326 FASN DLC1 MAP2K1 CX3CL1 GEMIN2 GSTM1 TRDMT1 GALE CYP2C8 FGF21 IDH1 PON1 TGM4 ABCG8 APOE
JMJD6 CHIT1 CP CXCL8 ATP7B TNFRSF11B NANOG MYOM1 VDR CAPN2 BIRC3 MVK PRKDC MT-CYB PKLR CDK2 HFE BLM CDH1 IL1B VCAM1 EPCAM TGM2 JAK2 DAZL
WRN MUC1 S100B PPARG FTL EIF2B1 PRPF31 ABL1 BRCA1 AMH HDAC6 NCALD PIK3CD CLCN1 ASGR1 XBP1 LGALS3 PIK3CA ERCC6 POU5F1 CAPN3 ADH1C OTC IDUA SMARCAL1
APLF RHOA NANOGP8 TPP1 PRKCD MLH1 PHLPP1 CDK5 EIF2B2 MCU HM13 RANBP17 CPSF6 PTEN CHGA PRKCI TBP MIF HNRNPA3 CPT2 CA9 ADGRG1 AR OPTN OTUB1
ADSL VEGFA MTFMT DPYS NMI HMOX1 BAX DES KPNA2 FAS CXCR4 MIR605 CSNK2A1 RBP4 MTTP HMGA1 FNDC5 THRB MOB2 FRG1 PLCB3 MMP2 MGAT1 LEP PAH
TTN PRKCA BACE1 UBD CCND1 PEX14 PRNP GHR PRKN ABCA4 CYP2E1 RS1 GH1 PITX2 DIO1 TERF2 CPB2 MIR374B PROM1 ENG LETM1 NFATC2 SCN1B RBBP5 GSTP1
KLK5 CASP3 NUCB2 PLBD2 ENPP2 MPV17 ABCA2 CD1E CD9 CTNND1 CCL4 HBB TMOD1 BSG FBXW4 GDF15 MIR30C2 SSBP3 FGF23 SMARCA5 EGFR HSD11B1 TARDBP IL6 TALDO1
KCNN4 TGS1 BCL2 ATP8B1 FANCM CDON LTC4S POLG2 CST6 GAB2 EFEMP1 SRPK1 MCL1 MMP25 CCNA2 PTPN11 UCP1 CYP26A1 ORAI1 CXCL10 FUBP1 PDXP ERN2 PLSCR4 PCA3
TGIF1 CD40LG MYCN CCDC88A HTT RBX1 HOGA1 RAD54B NPPB STARD7 MELTF IL15 HSPA5 CFB SEMA3E MSH2 SUMO3 GH2 MC4R DDC GBA1 HSP90AA1 SERAC1 MSLN NOX5
SLC6A1 FGF8 GBP1 MYC SLC39A13 FDX1 PRKAG2 MIR30C1 BMP7 ACADS RASSF1 NR2E3 BSCL2 PSEN1 SLX4 ELMOD3 STRA13 LIPH PLSCR1 NDUFS2 PNP SFTPD AIFM1 TP63 SELL
SLC25A20 ALDH3A2 STAT1 PNMT H3-4 GHSR PLCG1 RECQL4 LRRK2 CTNNB1 MLH3 IL6R IL10 PPM1F AGXT MSH5 TNF KCNQ2 ESR1 ACHE SPP1 CD69 MALT1 HADH XRCC5
NPHS1 RAF1 MECOM RNGTT FAN1 PEX1 SNCB GPD1 IDO1 REST DPP9 FAM20C MEN1 IFNL3 SLC2A2 ADAM12 PCMT1 RAD51 TDP2 CTSB KRT18 PSIP1 POU2F3 CDC27 UBE4A
MAP2K2 HADHA TLR10 CLN3 MUS81 ADH1B TG CRK ANP32E TGFB1 SLC25A13 KCNJ2 CXCL11 MTDH TRPC6 VIM CD79B MTHFR BCR CDK4 CBS SLC6A5 NUP214 MYLK3 ABCB1
RPTOR PCDH10 SOD1 UBE2D1 PIN1 HCRTR2 CHEK1 FBXO4 MAPK14 CFL1 ABCA1 DLX2 HLTF MCHR1 PPARA TERF2IP CETP PSTPIP1 PINK1 HPGD CHUK IL33R HK2 CENPS DSTN
GLMN XPO1 TRAF2 FAAH MPO ATM KCNQ4 CR2 EME1 CST3 CNR1 TRPV1 PRKRA AZGP1 SELE ACP6 HSPB2 AFP ELAVL1 RYR1 TYMP HGF FH GALNS CD276
FOXP3 MSH3 GRN DCUN1D1 MNAT1 SEMA3A FABP3 KAT2B CDK5RAP3 LMNA RET PIK3CG P2RX4 GNAS CFTR RALB CCDC181 KRAS HLA-A KLK2 TNNT2 FHIT PTPRK NDUFV1 DGKH
HSPA9 GRIA1 IDE FKBP1A IFI35 SERPINE1 MAPT SEMA3B NTRK2 PMS2 BDNF IFNG VPS36 NOS3 VCP CD177 BCL2L1 USP22 OCRL PSCA MMP11 EMD LGR5 MECP2 PLK2
DBH AKR1C3 UPB1 GJA8 EIF2B5 BRAF DNA2 ALDOB SERPINF1 CTBP1 IKBKB TRAF1 FTO SCNN1B MYH7 SERPINA1 ABCG5 POR ACACA TSHR DAG1 RUVBL2 CSNK1A1 SENP1 NFE2L2
NAP1L4 BSPH1 GEM SRD5A2 PODXL CD44 HADHB STAT2 SLC18A2 PTGS2 MMAB ERRFI1 DHCR7 VAV3 EGR1 FLT1 BPIFA1 ABCG2 TNNT1 XPC STK38 EEF2K EIF2AK2 ERG XPO7
MAPK9 NAT8 RUVBL1 FUS APP ALPL KCND2 CFI PTX3 CTBS CDKN2A MMUT GSTT1 RRM2 NBEA P2RX2 EIF2S1 PNPO PLEKHO1 ADA NEWENTRY SSTR2 FDPS PPT1 MMADHC
CASP2 PRND PLAGL1 SULT2A1 DPF3 KLRA1P BCL3 MAGEC2 SLC40A1 ADIPOQ POLG MCM2 UBAP1 CDK7 NAGS IDH2 SLC4A11 STAR IL1A SYK PTGDS AKT1 IL24 ARSG IGF1
VCL PYCARD PRDX6 CNGA3 FGFR2 SPHK1 IRF5 HSPD1 PANK2 ALB DMC1 CRISP3 NKPD1 UBTD1 FOLH1 CYP11B2 PTGER3 SLC8A1 F2 ATP7A CASR SMOX FAAH2 DPP6 ZMPSTE24
C3 NPSA HRAS TNNC1 SRD5A1 ACADM SDC1 ASMT CDC25C VWF CCNH YTHDC1 OGG1 SLC31A1 PLPP3 PKP2 ALDH7A1 APC EGLN1 POMGNT1 EHF APOA5 NUB1 MELK TDG
ICAM1 MME PECR PGRMC1 G6PD WARS1 SERPING1 NAT8B PROK1 EED RPE65 FLNA POLB RHO ANGPT2 SLC25A31 HSP90B1 AOX1 RYR3 RETN FLG SNCA ITPR3 PHLPP2 DCPS
DNMT3B NAGA XRCC6 ABCC11 ITGA6 ITGAV DEFB1
